Organism: Homo sapiens
Source: KEA3, PIPs library
Content: binding partners predicted by PIPs

Interacting proteins (408):
RAC1 ACTG1 GLRA1 RPL38 BMX PPP2R5A SYNRG PKN2 DFFA GAB1 TGFBR2 NCF2 YES1 ABR TIAM1 AKT1 GRAP2 PKN1 FLNA SORBS3 EFNA5 SHC3 PTPN11 FKBP1A WIPF2
APP HCK PKN3 EFNA3 RASAL1 ACP1 FRK PCDHA2 CBLB PDGFA SHC2 SAFB CD1A CD2AP ARFGEF2 PRKDC AHNAK HLA-F PKMYT1 GRB10 PLA2G4A FGFR2 VIM TNFRSF1A SYTL4
CNN2 CFTR RAB1B SPTAN1 PTPN6 PTK6 PPIA SOCS5 PPP2CA ILK YWHAB IRS2 SHB FXR1 PRKCA SH3KBP1 RAD51 HLA-DQB1 GRB14 LYN PIK3CG PRKCQ MAPK1 SH3BP5 ARHGDIB
ZNF579 AGTR1 PRKCG SIVA1 RASA1 DUSP3 TESK1 WNK4 AGTPBP1 NCF4 VIL1 WEE1 STAT5B TEC RPS6KA1 PTPRJ PRKAA1 ABL1 PTPN1 INSL3 NRAS TXK IL18 TGFB1 DAB1
PTK2 PSTPIP1 KRT1 MDM4 ASGR1 CNKSR2 IRAK1 MADCAM1 PPP1R14A STAM LEPR EFNB2 SEMA5A GOLGA3 TAOK3 PRMT5 PRLR USO1 IL12RB2 SREBF2 CSNK1E STK24 S100A16 STON1-GTF2A1L EFNA2
HCLS1 EHD1 FLT1 YWHAE CD5 EIF4G2 MLH1 PARP1 PSMA3 VCAN KCNIP3 SNX3 KIT CCR5 MAP3K8 NIBAN2 ADAM33 DLG2 IL3RA PDPK1 FADD EXO1 ADAM9 RAF1 MET
ITK ARHGEF1 HPCA EGFR ENAH IL13RA1 DCC IGHA1 IL22RA2 IL10RA PLEKHA4 GNAI3 PTPRS IGFBP7 MAL2 WASL MPL IFNGR2 GRAP PLCG1 OPTC MAPK3 FER ARAF S100A8
TLK1 BCAN PRKCZ STAM2 GNA13 PIK3R4 IGF1R HTT EFNB3 CAD CNTN2 VAV1 TSHR CD40LG S100A3 MATK INSR RPL8 ELMO2 SHC4 CRKL EIF2S1 ZAP70 LAT STK4
SLC4A3 ARRB2 WIPF1 WAS LRRC7 RELA TRPV1 RB1 PSEN2 ZYX XIAP ADAM15 SLA SH2D1A CFLAR GAD2 ATR NMT2 SNX12 IL6ST BLNK BTK CSF1R ERBB2 SIGLEC10
NCK2 TGFA AFAP1 PIK3CB TLN1 IFNGR1 NRG4 PIM1 PARD6A STAT6 TRAF1 KIR2DL3 GHR MST1R HSPD1 JAK2 CASP6 CARS1 ITSN1 MCM3 STAT2 PTMA FGR TUBB2A CBL
FRS3 MCM4 OSTF1 MAPK12 NFKBIA OPRD1 ARPC1B CD3E TUBA4A SLITRK5 PTPN2 BCR EDAR TFAP2A NEK6 BRD2 RPS6KA5 HES1 ANP32B KDR CTTN PDGFRB GSN HSPA8 CXCR4
CASP3 RPL19 GAS2 CDK11A MAP4K1 ST14 NAPG STAP2 PDGFRA MSN CDC42 GJA1 AKR7A2 BCAR1 EPOR STAT1 MGMT CASP8 ROCK1 CD247 SOCS1 ABL2 CD79B KLK3 DAB2
CDK11B PIK3R2 IL4R MAP2K1 RIN1 SH2B3 ITSN2 IFNAR1 CASP9 MAPT JAK1 ADAP1 CCR2 PRKCE FES TRPV3 IL1A EFNA1 KCNJ12 DBNL RHOB PTPRC MAP2K2 MEF2A ADAM28
H1-2 STAT3 SRF LRRN4 PDE5A BID BUB3 CHAT PTPN12 CTLA4 CHN2 FNBP1 SYNGAP1 F3 SOS1 DNM2 CTNNB1 RASA4 KLF13 VCP KCNAB2 GJA5 CSK STAP1 L1CAM
MAP2K5 LAIR1 ALCAM CREBBP PTK2B PTPRF GRB7 GABRB1 PRKD1 SOCS3 PSEN1 TCEA1 SH2D2A STAT5A CCT8 BRCA1 CSF2RB DCTN1 SYK VASP H1-10 LCK CASP2 NEK3 DEF6
LCP2 APC MDGA1 SNCA TYK2 SH3BP2 KRT18 AKAP8 UBE2R2 ITGB3 SRC ME2 PTPRG PTEN GPI GRIA1 MCM2 TYRO3 VEGFD BIRC5 MAG IRS1 DOK1 NCK1 GRB2
SLA2 PPP1R1B RACK1 GRK1 LMNB1 GRIN1 LHB RIN3

Kinase: FYN (FYN proto-oncogene, Src family tyrosine kinase)
